Organism: Danio rerio
Source: Alliance of Genome Resources disease annotations
Evidence codes: IEA electronic annotation

Associated genes (6):
- mxg (myxovirus (influenza virus) resistance G): implicated via orthology, IEA based on VPS1 (Sce)
- dnm2a (dynamin 2a): implicated via orthology, IEA based on DNM2 (Hsa)
- mxc (myxovirus (influenza virus) resistance C): implicated via orthology, IEA based on VPS1 (Sce)
- dnm3b (dynamin 3b): implicated via orthology, IEA based on VPS1 (Sce)
- dnm2b (dynamin 2b): implicated via orthology, IEA based on DNM2 (Hsa)
- mxa (myxovirus (influenza) resistance A): implicated via orthology, IEA based on VPS1 (Sce)

Disease: Charcot-Marie-Tooth disease dominant intermediate B
A Charcot-Marie-Tooth disease intermediate type that has material basis in mutation in the gene encoding dynamin-2 (DNM2).
Identifier: DOID:0110197
Synonyms: Charcot-Marie-Tooth Neuropathy, Dominant Intermediate B; CMTDI1; CMTDIB; DI-CMTB; DNM2-related intermediate Charcot-Marie-Tooth neuropathy
Parent terms: is a Charcot-Marie-Tooth disease intermediate type; is a autosomal dominant disease
